GO term: P-type calcium transporter activity involved in regulation of cardiac muscle cell membrane potential
Species: Mus musculus
Database: Gene Ontology annotations
Description: A calcium-transporting P-type ATPase activity involved in regulation of the plasma membrane potential.
Identifier: GO:0086039
Synonyms: calcium-transporting ATPase activity involved in regulation of cardiac muscle cell membrane potential
Parent terms: is a P-type calcium transporter activity
Aspect: molecular function
Evidence codes: IBA biological aspect of ancestor; IEA electronic annotation; ISO sequence orthology; ISS sequence or structural similarity

Genes annotated directly (1):
- Atp2a2 (ATPase, Ca++ transporting, cardiac muscle, slow twitch 2): enables, ISS; IBA; IEA; ISO
